# WAY-629354

Organism: Homo sapiens
Source: Probes & Drugs

Targets (5):
- ALDH1A1 (aldehyde dehydrogenase 1 family member A1): biochemical pActivity 4.85
- FFP: biochemical pActivity 4.8
- FTL (ferritin light chain): biochemical pActivity 4.9
- HTT (huntingtin): biochemical pActivity 5.0
- TGR: biochemical pActivity 4.45
